Organism: Homo sapiens
Source: miEAA, miRPathDB GO Molecular function mature

microRNAs (5):
- hsa-miR-22-3p
- hsa-miR-4699-3p
- hsa-miR-93-3p
- hsa-miR-374a-5p
- hsa-miR-18a-5p

microRNA set: SUMO binding
